Factor: UPF1 (UPF1 RNA helicase and ATPase) (part 3 of 3)
Species: Homo sapiens
Database: GTRD 20.06
Method: at least one ChIP-seq meta-cluster of the factor in the promoter, -1000 to +100 bp from the transcription start site

Bound genes, continued:
NCAM1-AS2, NCAN, NCAPD2, NCBP3, NCF4-AS1, NCK2, NCKAP1, NCKAP1L, NCKAP5L, NCLN, NCOA1, NCOA3, NCOR1, NCOR2, NCR1, NCR3, NDNF, NDOR1, NDRG3, NDRG4, NDST1, NDUFA13, NDUFAF4, NDUFB10P2, NDUFB8P2,
NDUFB9P3, NDUFS8, NDUFV2-AS1, NEBL, NECAB2, NECAB3, NECAP1, NECTIN1, NECTIN3, NEDD4, NEDD4L, NEFH, NEFHP2, NEFM, NEK5, NEK6, NEK9, NELFB, NELFCD, NEO1, NES, NETO1, NETO2, NEU1, NEU4,
NEUID, NEURL1, NEURL3, NEURL4, NEUROG2, NF1, NFASC, NFAT5, NFATC2, NFATC4, NFE2L2, NFE2L3, NFIA, NFIB, NFIC, NFIX, NFKBIA, NFKBID, NFS1, NGEF, NGF, NGLY1, NHERF2, NHSL1, NHSL3,
NIBAN2, NIBAN3, NIFKP9, NIN, NINJ2, NINL, NIPA1, NIPAL4, NIPBL, NKAIN1, NKAIN2, NKAIN4, NKD1, NKD2, NKILA, NKPD1, NKX6-1, NKX6-2, NLGN1, NLGN2, NLRC5, NLRP2, NLRP7, NMD3, NME2,
NME3, NME4, NME5, NMRAL1, NMT1, NMT2, NMTRS-TGA3-1, NMU, NOB1, NOBOX, NOC2L, NOC4L, NOL4L, NOM1, NONO, NOP53, NOS1AP, NOS3, NOSIP, NOTCH3, NOTUM, NOX4, NOXO1, NOXRED1, NPAS1,
NPAS2, NPAS3, NPC1, NPLOC4, NPM1P17, NPM1P23, NPM1P36, NPM1P52, NPR2, NPR3, NPSR1-AS1, NPTX1, NPY4R, NQO2, NR1D2, NR1H2, NR2C2, NR2F1, NR2F1-AS1, NR2F2, NR2F2-AS1, NR2F6, NR3C2, NR4A2, NRAP,
NRBP2, NRCAM, NREP, NREPP2, NRG1, NRG3, NRIP3, NRIP3-DT, NRM, NRN1, NRP1, NRP2, NRSN1, NRSN2-AS1, NRTN, NRXN1, NRXN2, NSD1, NSD2, NSG1, NSMCE1, NSMCE4A, NSMF, NSRP1, NSUN3,
NT5DC2, NT5M, NTAN1, NTM, NTMT1, NTN4, NTNG1, NTNG2, NTRAS, NTRK1, NTRK2, NTRK3, NTSR1, NTSR2, NUBP2, NUCB1, NUDCD3, NUDT1, NUDT18, NUDT8, NUMA1, NUMBL, NUP188, NUP210, NUP214,
NUP42, NUP62, NUP85, NXF1, NXN, NXPH2, NXPH3, NYAP1, OAF, OARD1, OAZ1, OBI1-AS1, OBSL1, OCSTAMP, ODC1, ODF2, ODF2-AS1, ODR4, OGFOD3, OGFRL1, OLFM1, OLIG1, ONECUT1, ONECUT2, OPCML,
OPLAH, OPN3, OPRL1, OR10G2, OR10H5, OR2A5, OR2P1P, OR4B1, OR4X2, OR51M1, OR5D14, OR5F1, OR7E99P, ORAI1, ORAI2, ORAI3, ORC2, OSBPL10, OSBPL1A, OSGIN2, OST4, OSTM1, OTOF, OTOP1P1, OTOR,
OTUB1, OTUD1, OTUD4, OTUD5, OTUD7A, OTULIN-DT, OVOL1-AS1, OVOL2, OVOS2P, OXR1, P2RX2, P2RX5, P2RY1, P2RY12, P3H2, P3H2-AS1, P3H3, P3H4, P4HA2, P4HB, P4HTM, PABPC3, PABPN1, PACS1, PACS2,
PACSIN3, PAF1, PAFAH1B1, PAH, PAIP1, PAK4, PAK6-AS1, PALD1, PALM2, PALM2AKAP2, PALM3, PALS2, PAM, PAN3, PANK3, PANK3P1, PAOX, PAPOLA, PAPSS2, PAQR3, PAQR4, PAQR9, PAQR9-AS1, PARD6A, PARD6B,
PARD6G, PARL, PARP1, PARP10, PARP12, PARP14, PARP16, PARP6, PARP8, PARVB, PATL2, PATZ1, PAWR, PAX1, PAX2, PAX6, PAX8, PAXBP1, PAXBP1-AS1, PAXIP1, PAXIP1-DT, PBRM1, PBX3, PBX4, PC,
PCBD1, PCBD2, PCBP1-AS1, PCBP3, PCCA, PCDH1, PCDH18, PCDH19, PCDH7, PCDH8, PCDHA5, PCDHA6, PCDHGB9P, PCMTD2, PCNX2, PCNX3, PCOLCE2, PCSK5, PCSK6, PCSK7, PCSK9, PCYOX1L, PCYT1A, PCYT2, PDCD2,
PDCD2P1, PDCD5, PDCD6IPP2, PDE1C, PDE3B, PDE4A, PDE4B, PDE4D, PDE4DIPP6, PDE6B, PDE7B, PDE8A, PDE8B, PDE9A, PDE9A-AS1, PDGFB, PDIA6, PDK1, PDK4, PDLIM2, PDLIM3, PDLIM7, PDP1, PDPK1, PDRG1,
PDS5A, PDXK, PDZD2, PDZD4, PEDS1, PEDS1-UBE2V1, PELATON, PELI2, PELI3, PELP1, PENK, PER1, PER2, PEX5L, PEX6, PFAS, PFDN5, PFKFB3, PFKFB3-AS1, PFKL, PFKP, PFKP-DT, PFN1, PFN4, PGAM5,
PGAP6, PGD, PGF, PGGHG, PGLYRP1, PGM5P3-AS1, PGP, PGPEP1, PGPEP1L, PGRMC2, PHACTR3, PHAX, PHC2, PHEX, PHF10, PHF12, PHF2, PHF20, PHF21A, PHF21B, PHF24, PHLDA3, PHLDB1, PHLPP2, PHPT1,
PHTF1, PHYHD1, PI4K2B, PI4KA, PI4KB, PIANP, PIAS2, PIAS3, PIAS4, PIERCE1, PIEZO1, PIEZO2, PIGB, PIGBOS1, PIGH, PIGN, PIGQ, PIGR, PIGS, PIGX, PIGZ, PIK3CA, PIK3CA-DT, PIK3CB, PIK3R1,
PILRB, PINK1, PIP4K2A, PIP5K1C, PIPOX, PITPNA, PITPNB, PITPNC1, PITPNM1, PITPNM2, PITPNM3, PITRM1, PITX1, PITX1-AS1, PITX2, PIWIL1, PIWIL2, PIWIL4, PKD1, PKD1-AS1, PKD1P6, PKD2, PKD2L2, PKM, PKMYT1,
PKN1, PKN2, PKN3, PKNOX1, PKNOX2-DT, PKP4, PLA2G15, PLA2G4D, PLAA, PLAC9, PLAG1, PLAGL1, PLAGL2, PLAU, PLB1, PLBD1, PLBD1-AS1, PLCB2, PLCB3, PLCD3, PLCG1, PLCL2, PLD2, PLD5, PLEC,
PLEK2, PLEKHA1, PLEKHA4, PLEKHA6, PLEKHA7, PLEKHF2, PLEKHG2, PLEKHG3, PLEKHG4B, PLEKHG5, PLEKHG6, PLEKHH1, PLEKHH3, PLEKHJ1, PLEKHM2, PLEKHO1, PLK1, PLK3, PLK5, PLP1, PLPP2, PLPP4, PLPP5, PLPPR1, PLPPR3,
PLS1, PLSCR5-AS1, PLVAP, PLXDC1, PLXNA3, PLXNA4, PLXNB2, PLXNC1, PM20D1, PMEPA1, PMFBP1, PML, PNCK, PNKP, PNMA3, PNMA6F, PNMA8A, PNMA8B, PNMT, PNN-AS1, PNOC, PNPLA6, PNRC2, PODNL1, PODXL2,
POFUT1, POLD1, POLD4, POLE, POLE4, POLG, POLR1A, POLR1F, POLR2B, POLR2H, POLR2I, POLR3C, POLR3E, POLR3G, POLR3K, POLRMTP1, POM121L3P, POMGNT1, PON1, PON3, POP1, POP7, POPDC1, POPDC1-AS1, POPDC3,
POTEC, POTEG, POTEH, POU2AF3, POU2F3, POU3F3, PPARA, PPARG, PPFIA1, PPFIA3, PPFIA4, PPHLN1, PPIAP28, PPIAP57, PPIL2, PPIL6, PPL, PPM1A, PPM1E, PPM1F, PPM1H, PPM1M, PPM1N, PPME1, PPP1CA,
PPP1R12C, PPP1R13B, PPP1R13B-DT, PPP1R14B, PPP1R14B-AS1, PPP1R14C, PPP1R16A, PPP1R16B, PPP1R1A, PPP1R35, PPP1R35-AS1, PPP1R36, PPP1R3E, PPP1R3G, PPP1R9A, PPP2R2A, PPP2R2C, PPP2R5CP, PPP3CC, PPP4C, PPP4R1, PPP4R3A, PPP5C, PPP6R1, PPP6R3,
PRAMEF12, PRAMEF31P, PRCD, PRDM10-DT, PRDM11, PRDM15, PRDM2, PRDM4, PRDM6, PRDM6-AS1, PRDX1, PRDX2, PRELID1, PRELID1P7, PRELID3A, PRELID3B, PRELID3BP4, PREX1, PREX2, PRICKLE1, PRICKLE2, PRICKLE2-DT, PRICKLE4, PRKAB1, PRKACA,
PRKACB, PRKAG1, PRKAG2, PRKAR1B, PRKAR2B, PRKCA, PRKCB, PRKCD, PRKCH, PRKCQ, PRKCQ-AS1, PRKD2, PRKD3, PRKD3-DT, PRKDC, PRKG2, PRKRA, PRKRIP1, PRLR, PRMT1, PRMT2, PRMT5, PRMT7, PROK2, PRORP,
PROSER2, PROSER3, PROX1, PRPF38B, PRPF8, PRR3, PRR35, PRR36, PRR5, PRR7, PRRC2C, PRRG3, PRRT1, PRRT2, PRRT3-AS1, PRRT4, PRSS16, PRSS21, PRSS22, PRSS36, PRSS51, PRTG, PRUNE1, PRUNE2, PRXL2A,
PSAP, PSCA, PSD, PSD3, PSEN2, PSENEN, PSMA1, PSMA7, PSMB2, PSMC2P1, PSMC4, PSMC6P2, PSMD1, PSMD4, PSMD6, PSMD6-AS2, PSMF1, PSMG2, PSRC1, PSTPIP1, PTAR1, PTBP1, PTCH1, PTCHD4, PTDSS2,
PTEN, PTF1A, PTGDS, PTGER4, PTH2R, PTMA, PTOV1, PTOV1-AS1, PTOV1P1, PTP4A2, PTP4A3, PTPMT1, PTPN11, PTPN13, PTPN14, PTPN2, PTPN21, PTPN3, PTPN6, PTPN9, PTPRB, PTPRC, PTPRD, PTPRD-AS1, PTPRD-DT,
PTPRE, PTPRF, PTPRJ, PTPRK, PTPRM, PTPRN, PTPRN2, PTPRQ, PTPRS, PTPRT, PTPRT-DT, PTPRZ1, PUDP, PUF60, PURB, PUS7, PUSL1, PVALB, PVT1, PWWP2A, PWWP2B, PWWP3A, PXDC1, PXDN, PXDNL,
PXK, PXN, PXT1, PXYLP1, PYCARD-AS1, PYCR1, PYCR2, PYGB, PYGO1, PYGO2, PYY, QPCT, QPRT, QRFP, QRICH2, QSER1, QTGAL, QTMAN, QTMAN-AS1, R3HCC1, R3HDM2, R3HDM2-DT, R3HDM4, RAB11A, RAB11FIP3,
RAB11FIP4, RAB22A, RAB24, RAB26, RAB27A, RAB31, RAB33B, RAB3C, RAB40B, RAB40C, RAB42, RAB4A, RAB4A-AS1, RAB5C, RAB6A, RAB9B, RABEP1, RABGAP1, RABGAP1L-AS1, RABL2A, RABL6, RAC3, RACK1, RAD18, RAD23B,
RAD51, RAD51C, RAD54L, RADIL, RAF1, RAI1, RALA, RALB, RALGAPA2, RALGDS, RALGPS1, RALGPS2, RALY, RALYL, RAMP1, RAMP2, RAMP2-AS1, RAN, RANBP17, RANBP9, RAP1GAP, RAP1GAP2, RAP2A, RAP2CP1, RAPGEF1,
RAPGEF2, RAPGEF4, RAPGEF5, RAPH1, RARRES1, RASA1, RASA3, RASA4, RASAL3, RASD1, RASGEF1A, RASGEF1C, RASGRF1, RASGRF2, RASGRP1, RASGRP2, RASIP1, RASL10A, RASL12, RASSF1, RASSF3, RASSF8, RASSF8-AS1, RASSF9, RAVER2,
RBFOX1, RBFOX2, RBFOX3, RBIS, RBKS, RBM12, RBM17, RBM22, RBM24, RBM3, RBM33, RBM33-DT, RBM39, RBM46, RBM4B, RBMS3, RBMXL3, RBP3, RBP4, RBPJ, RC3H1-DT, RCAN1, RCAN2, RCAN2-DT, RCAN3,
RCC1, RCHY1, RCN1, RCN2, RCOR2, RCSD1, RDH10, RDH13, RECQL4, RECQL5, REEP1, REEP2, REL, REL-DT, RELA, RELN, RELT, REPIN1, REPIN1-AS1, REPS1, REPS2, RERE, REST, RET, RETREG1,
RETREG2, RETREG3, RETSAT, REV1, REXO1, RF02164, RFC1, RFNG, RFTN1, RFX5-AS1, RFX6, RFX7, RGL2, RGMA, RGMB, RGMB-AS1, RGS19, RGS22, RGS3, RGS6, RGS7, RGS8, RHBDF2, RHBDL1, RHOB,
RHOBTB2, RHOBTB2-AS1, RHOC, RHOF, RHOQ, RHOT1, RHOT2, RHPN1, RHPN1-AS1, RIC8B, RILPL1, RIMKLB, RIMS1, RIMS2, RIMS4, RIN3, RIPOR1, RIPOR3, RIPPLY3, RMI1, RMI2, RMND5A, RMND5B, RN7SKP157, RN7SKP181,
RN7SKP22, RN7SKP231, RN7SKP3, RN7SL124P, RN7SL141P, RN7SL159P, RN7SL176P, RN7SL250P, RN7SL269P, RN7SL297P, RN7SL352P, RN7SL432P, RN7SL44P, RN7SL480P, RN7SL494P, RN7SL521P, RN7SL554P, RN7SL592P, RN7SL619P, RN7SL644P, RN7SL646P, RN7SL652P, RN7SL709P, RN7SL711P, RN7SL714P,
RN7SL717P, RN7SL771P, RN7SL774P, RNA5S12, RNA5S6, RNA5S8, RNA5SP155, RNA5SP235, RNA5SP395, RNA5SP404, RNA5SP405, RNA5SP464, RNA5SP481, RNA5SP88, RNASE4, RNASE7, RNF10, RNF103, RNF103-CHMP3, RNF111, RNF114, RNF125, RNF126, RNF144A, RNF145,
RNF149, RNF152, RNF157, RNF157-AS1, RNF166, RNF169, RNF182, RNF187, RNF207, RNF208, RNF212, RNF213, RNF215, RNF216P1, RNF217, RNF220, RNF224, RNF227, RNF24, RNF38, RNF8, RNGTT, RNH1, RNPEP, RNU1-130P,
RNU1-136P, RNU1-83P, RNU2-30P, RNU2-31P, RNU2-37P, RNU4-30P, RNU4-62P, RNU4-9P, RNU5F-2P, RNU6-1055P, RNU6-1223P, RNU6-1238P, RNU6-1266P, RNU6-126P, RNU6-208P, RNU6-242P, RNU6-306P, RNU6-377P, RNU6-481P, RNU6-486P, RNU6-55P, RNU6-564P, RNU6-580P, RNU6-623P, RNU6-664P,
RNU6-680P, RNU6-7, RNU6-755P, RNU6-884P, RNU6-946P, RNU6-98P, RNU7-194P, RNU7-25P, RNU7-69P, RNY3, RO60, ROCK1P1, ROCK2, ROGDI, ROPN1L, ROR2, RP1, RP9, RP9P, RPA1, RPH3AL, RPL10P1, RPL13AP25, RPL17P38, RPL17P39,
RPL19P18, RPL19P19, RPL21P10, RPL21P76, RPL21P95, RPL21P99, RPL23AP5, RPL26P10, RPL30P12, RPL31, RPL31P17, RPL31P59, RPL34, RPL34-DT, RPL35AP30, RPL36P12, RPL39P16, RPL4, RPL7, RPL7AP20, RPL7AP24, RPL7AP43, RPL7AP50, RPL7AP69, RPL7P17,
RPL7P50, RPL8, RPRD2, RPRML, RPS10P21, RPS13P8, RPS15AP1, RPS15AP19, RPS26P48, RPS26P49, RPS2P57, RPS4XP3, RPS6KA1, RPS6KA4, RPS6KA5, RPS6KB1, RPS6P14, RPSAP1, RPSAP10, RPSAP23, RPSAP31, RPUSD1, RRAD, RRBP1, RRP12,
RRP36, RSAD2, RSBN1L, RSPH14, RSPO3, RSPO4, RSPRY1, RSRC2, RTEL1, RTN1, RTN4, RTN4IP1P1, RTN4R, RTRAF, RUBCN, RUFY1, RUFY2, RUFY4, RUNX1T1, RUNX2, RUNX3, RUSF1-DT, RUVBL1-AS1, RWDD3-DT, RYK,
RYR1, RYR2, RYR3, RYR3-DT, S100A11, S100A3, S100PBP, S1PR5, SACK1D, SACK1F, SACK1G, SAG, SALL1, SALL3, SALL4, SAMD10, SAMD11, SAMD3, SAMD4A, SAMD4B, SAMD5, SANBR, SAP25, SAP30-DT, SAP30BP,
SAPCD2P2, SAPCD2P4, SARDH, SARM1, SART3, SATB1, SATB2, SAXO4, SBF1, SBF2, SBK1, SCAANT1, SCAF4, SCAMP3, SCAMP4, SCAMP5, SCARB1, SCARF1, SCARF2, SCARNA20, SCDAL, SCFD1, SCGB3A1, SCML2, SCN1B,
SCN3A, SCN4A, SCN4B, SCN5A, SCNN1A, SCNN1G, SCPEP1, SCRIB, SCRT1, SCT, SCTR, SCUBE1, SCUBE2, SCX, SCYL1, SDC1, SDC3, SDF2, SDF2L1, SDF4, SDHAP2, SDHC, SDK1, SDK2, SEC11A,
SEC13, SEC14L1, SEC14L3, SEC14L6, SEC16A, SEC24A, SEC24B-AS1, SEC24D, SEC31B, SEC61A1, SEC61G, SEL1L2, SELENBP1, SELENOF, SELENOOLP, SELENOS, SEMA3A, SEMA3C, SEMA3F, SEMA4B, SEMA4C, SEMA4D, SEMA6C, SENP6, SEPHS1,
SEPHS1P6, SEPSECS, SEPTIN1, SEPTIN10, SEPTIN3, SEPTIN4, SEPTIN5, SEPTIN7, SEPTIN7P6, SEPTIN9, SERBP1, SERGEF, SERP2, SERPINA4, SERPINA5, SERPINA9, SERPINB13, SERPINB2, SERPINE2, SERPINF1, SERPINF2, SERPING1, SERTAD4, SERTM1, SESN1,
SESTD1, SET, SETD1B, SETD5, SETDB1, SEZ6, SEZ6L, SF1, SFI1, SFMBT1, SFRP2, SFRP5, SFT2D1, SFT2D2, SFXN4, SFXN5, SGK2, SGMS1, SGMS2, SGO2, SGSM1, SGSM2, SH2B1, SH2B2, SH2B3,
SH2D3C, SH2D6, SH2D7, SH3BGR, SH3GL1, SH3GL2, SH3GLB2, SH3PXD2A, SH3PXD2B, SH3RF1, SH3RF3, SH3TC1, SHANK1, SHANK2, SHARPIN, SHB, SHC2, SHE, SHH, SHISA2, SHISA6, SHISA7, SHISA8, SHISA9, SHOC2,
SHPK, SHQ1, SHROOM1, SHROOM3, SIAH1, SIAH2, SIDT2, SIGLEC12, SIGLEC15, SIGMAR1, SIK3, SIKE1, SIL1, SIPA1, SIPA1L1, SIPA1L2, SIPA1L3, SIRPA, SIRT1, SIRT7, SIX3-AS1, SKAP1, SKI, SKIL, SKOR1,
SLAIN1, SLBP, SLC10A4, SLC11A2, SLC12A2, SLC12A2-DT, SLC12A4, SLC12A8, SLC13A3, SLC14A1, SLC15A4, SLC16A1, SLC16A3, SLC16A6, SLC17A7, SLC18A2, SLC18A2-AS1, SLC19A1, SLC1A5, SLC1A6, SLC20A1, SLC22A10, SLC22A15, SLC22A2, SLC22A20P,
SLC22A23, SLC22A3, SLC22A31, SLC22A5, SLC22A6, SLC23A2, SLC24A3, SLC24A4, SLC24A5, SLC25A1, SLC25A10, SLC25A17, SLC25A25, SLC25A27, SLC25A29, SLC25A32, SLC25A33, SLC25A34, SLC25A37, SLC25A39, SLC25A42, SLC25A46, SLC25A48, SLC26A10P, SLC26A11,
SLC26A4, SLC26A5, SLC26A8, SLC26A9, SLC29A1, SLC29A4, SLC2A4RG, SLC2A9, SLC30A2, SLC30A3, SLC32A1, SLC33A1, SLC33A2, SLC34A1, SLC34A2, SLC35C1, SLC35E1, SLC35E2B, SLC35F1, SLC35F3, SLC35F4, SLC35F5, SLC37A1, SLC38A1, SLC38A10,
SLC38A9, SLC39A13, SLC39A13-AS1, SLC40A1, SLC41A1, SLC41A2, SLC44A2, SLC44A5, SLC46A1, SLC47A1, SLC47A1P1, SLC49A3, SLC4A10, SLC4A1AP, SLC4A3, SLC4A4, SLC51A, SLC52A2, SLC5A1, SLC5A10, SLC5A11, SLC60A1, SLC68A1, SLC6A11, SLC6A13,
SLC6A2, SLC6A20, SLC6A7, SLC71A3P, SLC7A1, SLC7A10, SLC7A11-AS1, SLC7A2, SLC7A5, SLC7A6, SLC8A1, SLC8A2, SLC8B1, SLC9A1, SLC9A2, SLC9A3, SLC9A3-OT1, SLC9A5, SLC9A7, SLC9A9, SLC9B1, SLC9D1, SLCO2B1, SLCO3A1, SLCO4A1,
SLCO4A1-AS1, SLCO5A1, SLCO6A1, SLF2, SLFN13, SLIT1, SLIT3, SLK, SLX4, SMAD1, SMAD2, SMAD3, SMAD5-AS1, SMAD7, SMAD9, SMAGP, SMARCA4, SMARCB1, SMARCC1, SMARCC2, SMARCD2, SMARCD3, SMCHD1, SMCO4, SMG1,
SMG5, SMG6, SMIM13, SMIM17, SMIM22, SMIM33, SMIM43, SMKR1, SMO, SMPD2, SMPD3, SMS, SMU1, SMUG1, SMURF1, SMURF2, SMYD1, SMYD4, SNAP29, SNAPC4, SNCAIP, SNCG, SND1, SNED1, SNHG10,
SNHG5, SNORA11, SNORA11B, SNORA26, SNORD23, SNORD37, SNORD50B, SNORD67, SNRNP25, SNRNP70, SNRPC, SNTB2, SNTG2, SNTG2-AS1, SNX10, SNX10-AS1, SNX11, SNX16, SNX19P4, SNX24, SNX25P1, SNX30, SNX30-DT, SNX31, SNX8,
SOBP, SOCS3, SOCS3-DT, SORBS1, SORBS3, SORCS1, SORCS3, SORD, SORT1, SOS2, SOWAHA, SOX1, SOX10, SOX11, SOX12, SOX13, SOX21-AS1, SOX7, SOX8, SP1, SP3, SP4, SP8, SPAAR, SPACA6,
SPACA6-AS1, SPAG17, SPAG6, SPAG9, SPATA2, SPATA20, SPATA2L, SPATA33, SPATS2, SPATS2L, SPDEF, SPDL1, SPEF1, SPEG, SPEM2, SPESP1, SPG11, SPG21, SPHK1, SPICP4, SPIDR, SPIN1, SPINDOC, SPINT2, SPIRE1,
SPIRE2, SPMIP6, SPNS1, SPOCK1, SPOUT1, SPP1, SPPL3, SPRR2D, SPRY4, SPRYD3, SPRYD7, SPSB1, SPSB3, SPTAN1, SPTBN1, SPTBN2, SPTBN4, SPTSSA, SPTSSB, SQOR, SQSTM1, SRCIN1, SRGAP1, SRM, SRPK2,
SRRM1, SRRM2, SRRM3, SRRM4-AS1, SRSF11, SRSF12, SRSF9, SS18, SS18L1, SSBP3, SSBP3P5, SSBP4, SSC4D, SSC5D, SSH1, SSPN, SSPN-AS1, SSR4P1, SSTR4, SSU72, SSU72-AS1, SSUH2, ST13, ST18, ST3GAL1,
ST3GAL2, ST3GAL3-AS1, ST3GAL4, ST6GAL1, ST6GAL2, ST6GALNAC1, ST6GALNAC6, ST7-OT4, ST8SIA2, ST8SIA5-DT, ST8SIA6, STAC3, STAG3, STAP2, STARD10, STAT3, STAT5A, STAT5B, STC2, STIM1, STIM1-AS1, STIM2, STIM2-AS1, STIP1, STK10,
STK11, STK11IP, STK24, STK32A, STK32B, STK32C, STMN1, STMN3, STMND1, STN1, STOM, STPG2, STRBP, STRIP1, STRN, STRN4, STT3B, STUB1, STUB1-DT, STX16, STX18, STX1A, STX3, STX6, STXBP1,
STXBP5, STXBP5-AS1, STXBP5L, STXBP6, SUGP1, SUGP2, SULF2, SULT1C2, SULT4A1, SUMF2, SUMO3, SUN1, SUN2, SUPT3H, SUPT4H1, SUPT6H, SUPV3L1, SUSD1, SUSD4, SUSD5, SUV39H1, SUV39H2, SV2A, SV2B, SV2C,
SVIL, SWAP70, SWI5, SYBU, SYCE1L, SYCN, SYCP2, SYDE2, SYMPK, SYN2, SYN3, SYNC, SYNE1, SYNE2, SYNE3-AS1, SYNGR1, SYNGR2, SYNGR3, SYNJ1, SYNM, SYNPR, SYNRG, SYPL2, SYS1, SYS1-DBNDD2,
SYT11, SYT12, SYT15B, SYT5, SYT6, SYT7, SYT8, SYT9, SYT9-AS1, SYTL2, TAB1, TAC1, TACC1, TACC2, TADA1, TADA2A, TADA2B, TADA3, TAF4, TAF7L, TAFA4, TAFA5, TAGLN, TAMALIN, TAMM41,
TANC1, TANGO2, TAOK1, TAOK2, TAP2, TAPBPL, TAPT1, TAPT1-AS1, TARBP1, TARS3, TAS2R4, TAS2R50, TASOR2, TAX1BP1, TBC1D10B, TBC1D14, TBC1D15, TBC1D16, TBC1D17, TBC1D20, TBC1D25, TBC1D26, TBC1D2B, TBC1D30, TBC1D3P1-DHX40P1,
TBC1D5, TBC1D8, TBC1D8-AS1, TBCB, TBCD, TBCK, TBKBP1, TBL1XR1, TBX1, TBX2, TBX4, TCAM1P, TCEA2, TCEAL2, TCEAL9P1, TCERG1L, TCF12, TCF3, TCF4, TCF7, TCF7L2, TCP11, TDRD10, TDRD12, TDRD9,
TDRKH, TDRKH-AS1, TDRP, TEAD1, TEAD2, TEAD3, TEAD4, TEKT2, TENM2, TENM4, TENT4A, TENT4B, TENT5A, TENT5C, TENT5C-DT, TERT, TESC, TESMIN, TEX10, TEX13D, TEX14, TEX14BP, TEX19, TEX2, TEX26-AS1,
TEX261, TEX264, TEX38, TEX55, TEX56P, TEX9, TFAP2C, TFAP2E-AS1, TFCP2L1, TFDP1, TFEB, TFIP11, TFR2, TG, TGFB2, TGFB2-OT1, TGFBI, TGFBR3L, TGILR, TGM2, TGM5, TH2LCRR, THBS2, THBS4, THEM5,
THEM6, THOC5, THOC6, THSD4, THUMPD3-AS1, TIA1, TIAM1, TICRR, TIGD3, TIGD5, TIMM10B, TIMM9, TINCR, TIPE1, TIPE2, TIPE3, TJP2, TKFC, TLCD3A, TLE2, TLE3, TLE4, TLE5, TLK1, TLK2,
TLN2, TLX1, TLX1NB, TLX2, TM6SF1, TM6SF2, TM7SF3, TMBIM1, TMBIM6, TMCC1, TMCC1-DT, TMCC2, TMCC3, TMCO1, TMCO2, TMEM101, TMEM105, TMEM108, TMEM114, TMEM117, TMEM120A, TMEM130, TMEM132B, TMEM132C, TMEM132D,
TMEM134, TMEM143, TMEM145, TMEM147, TMEM147-AS1, TMEM150B, TMEM151A, TMEM151B, TMEM154, TMEM161A, TMEM163, TMEM170A, TMEM170B, TMEM171, TMEM176A, TMEM176B, TMEM177, TMEM178A, TMEM179, TMEM184B, TMEM187, TMEM198, TMEM200A, TMEM200B, TMEM203,
TMEM207, TMEM210, TMEM214, TMEM219, TMEM221, TMEM229A, TMEM229B, TMEM231, TMEM233, TMEM240, TMEM245, TMEM248, TMEM25, TMEM250, TMEM255B, TMEM259, TMEM268, TMEM271, TMEM273, TMEM38B, TMEM39A, TMEM44, TMEM45B, TMEM52, TMEM54,
TMEM63A, TMEM63B, TMEM64, TMEM79, TMEM86B, TMEM91, TMEM95, TMEM98, TMIGD3, TMOD2, TMOD3, TMPPE, TMPRSS13, TMPRSS4, TMPRSS5, TMPRSS9, TMSB10, TMTC1, TMTC4, TMUB1, TNFAIP1, TNFAIP2, TNFAIP8, TNFRSF11A, TNFRSF13C,
TNFRSF1A, TNFRSF25, TNFRSF8, TNFSF11, TNFSF12, TNFSF12-TNFSF13, TNFSF15, TNFSF4, TNK2, TNKS, TNNI3, TNPO2, TNRC6A, TNRC6B, TNRC6C, TNS1, TNS1-AS1, TNS2, TNS2-AS1, TNS3, TOGARAM2, TOLLIP, TOLLIP-DT, TOMM20L, TOMM22,
TOMM40P4, TONSL, TOP1, TOP1MT, TOP2A, TOP3A, TOP3B, TOP6BL, TOPBP1, TOR1A, TOR4A, TOX2, TP53BP2, TP53I11, TP53I13, TP53TG5, TPD52, TPGS2, TPK1, TPM1, TPM4, TPMT, TPR, TPRA1, TPRN,
TPST2, TPT1, TPTE, TPTEP1, TRA2A, TRABD, TRABD-AS1, TRADD, TRAF3, TRAF4, TRAJ17, TRAJ32, TRAM2, TRAM2-AS1, TRANK1, TRAP1, TRAPPC10, TRAPPC11, TRAPPC12, TRAV1-1, TRBV14, TRBV17, TRBV6-7, TRBV8-1, TREML4,
TRGV9, TRH, TRIB1, TRIM14, TRIM25, TRIM26, TRIM28, TRIM29, TRIM3, TRIM31, TRIM33, TRIM45, TRIM46, TRIM47, TRIM50, TRIM52, TRIM56, TRIM65, TRIM7, TRIM71, TRIM8, TRIML2, TRIO, TRIOBP, TRIP13,
TRIP6, TRIQK, TRMT1, TRMT2A, TRNP1, TRPC7, TRPM2, TRPM4, TRPM7, TRPV4, TRPV6, TRRAP, TSC2, TSC22D1, TSC22D1-AS1, TSEN15, TSEN34, TSEN54, TSGA10, TSGA10IP, TSKU, TSKU-AS1, TSNARE1, TSPAN10, TSPAN11,
TSPAN13, TSPAN14, TSPAN16, TSPAN17, TSPAN18, TSPAN31, TSPAN33, TSPAN5, TSPAN9, TSPOAP1, TSPOAP1-AS1, TSPY26P, TSR1, TSSC4, TSSK3, TSSK6, TST, TSTD1, TTBK1, TTC12, TTC16, TTC17, TTC21A, TTC23L, TTC24,
TTC28, TTC29, TTC34, TTC36-AS1, TTC39A, TTC39C, TTC6, TTC7A, TTC9-DT, TTC9C, TTL, TTLL12, TTLL6, TTYH1, TTYH3, TUB, TUBA1C, TUBA3FP, TUBAP11, TUBAP14, TUBB3, TUBB4B, TUBB6, TUBD1, TUBG1,
TUBGCP2, TULP2, TULP4, TUSC3, TUT4, TWIST1, TXNDC16, TXNDC5, TXNIP, TXNRD2, TYK2, TYMP, TYMS, TYRO3, TYSND1, TYW1B, U2SURP, U2SURP-AS1, UAP1L1, UBAP1L, UBAP2L, UBB, UBE2D2, UBE2D3, UBE2D4,
UBE2E1, UBE2E2, UBE2E2-DT, UBE2E3, UBE2H, UBE2I, UBE2N, UBE2Q1, UBE2Q2, UBE2R2, UBE2S, UBE2T, UBE2WP1, UBE2Z, UBE3B, UBE3D, UBE4B, UBL4A, UBN1, UBR4, UBR5, UBTD2, UBTF, UBXN2A, UBXN8,
UCHL1-DT, UCHL5, UCKL1, UCP1, UFD1-AS1, UHRF1, UICLM, UIMC1, ULBP1, ULK3, UNC13C, UNC13D, UNC5B, UNC5D, UNC93B1, UNC93B8, UNK, UNKL, UPB1, UPF1, UPP2, UQCC2, UQCC6, UQCR10, UQCR11,
UQCRB, UQCRB-AS1, UQCRQ, URGCP, URI1, USB1, USH1C, USHBP1, USP10, USP12, USP13, USP21, USP22, USP26, USP27X, USP27X-DT, USP3-AS1, USP31, USP32, USP34-DT, USP35, USP39, USP44, USP46-DT, USP49,
USP6, USP6NL, USP7, USP7-AS1, USP8, UST, UVRAG, UVSSA, UXS1, VAC14, VAMP5, VAMP8, VANGL1, VAPA, VASP, VAV2, VAV3, VDR, VENTX, VEPH1, VEZF1, VGLL4, VHL, VIM, VINAC1P,
VIPR2, VKORC1L1, VLDLR-AS1, VN1R28P, VN1R92P, VPS26A, VPS35L, VPS36, VPS37D, VPS45, VPS54, VPS8, VPS9D1, VRK2, VRTN, VSIG10L, VSTM2B, VSTM2B-DT, VSTM4, VTCN1, VWA3A, VWA5B2, VWA7, VWA8, VWDE,
WARS1, WARS2-AS1, WASF3, WASHC4, WASL-DT, WDFY3, WDFY3-AS2, WDFY4, WDR1, WDR13, WDR18, WDR27, WDR37, WDR43, WDR45B, WDR5, WDR59, WDR6, WDR82, WDR83, WDR88, WDR97, WEE1, WFDC1, WFDC21P,
WHR1, WHRN, WIPF3, WIZ, WNK2, WNK4, WNT10A, WNT11, WNT3A, WNT4, WNT5B, WNT6, WNT7A, WNT7B, WNT9A, WRAP53, WRN, WRNIP1, WSCD1, WSCD2, WT1, WT1-AS, WTIP, WWC1, WWC2,
WWC2-AS2, WWP1, WWP2, WWTR1, XKR4, XKR6, XKRX, XNDC1N, XPC, XPNPEP1, XPNPEP3, XPO4, XPO6, XPO7, XPOT, XPR1, XRCC3, XXYLT1, XYLT1, XYLT2, YAF2, YARS1, YBX1, YBX3, YES1,
YIF1B, YLPM1, YPEL1, YTHDF1, YTHDF2, YTHDF3, YWHAG, YWHAH, YWHAQ, YWHAZ, YY1, YY1AP1, Y_RNA, Z69720.1, Z73495.1, Z97205.2, Z97989.1, ZACN, ZAN, ZBTB12, ZBTB14, ZBTB25, ZBTB32, ZBTB38, ZBTB42,
ZBTB46, ZBTB7A, ZBTB7C, ZC3H12A, ZC3H12D, ZC3H13, ZC3H7A, ZCCHC14, ZCCHC2, ZCCHC24, ZCCHC8, ZCCHC9, ZCRB1, ZDHHC1, ZDHHC11, ZDHHC12, ZDHHC18, ZDHHC20, ZDHHC23, ZDHHC8BP, ZEB1, ZEB1-AS1, ZER1, ZFAND5, ZFC3H1,
ZFHX4, ZFP1, ZFP3, ZFP30, ZFP41, ZFP64, ZFPM1, ZFPM1-AS1, ZFPM2, ZFR2, ZFTRAF1, ZFX, ZFX-AS1, ZFYVE21, ZFYVE9, ZGPAT, ZHX2, ZHX3, ZIC4, ZKSCAN5, ZMAT5, ZMIZ1, ZMIZ1-AS1, ZMIZ2, ZMYND11,
ZMYND8, ZNF101P2, ZNF114, ZNF12, ZNF133, ZNF135, ZNF18, ZNF180, ZNF19, ZNF200, ZNF217, ZNF223, ZNF23, ZNF236-DT, ZNF24, ZNF250, ZNF254, ZNF264, ZNF268, ZNF274, ZNF276, ZNF280B, ZNF280D, ZNF282, ZNF316,
ZNF318, ZNF319, ZNF333, ZNF337-AS1, ZNF341, ZNF341-AS1, ZNF354A, ZNF362, ZNF384, ZNF385A, ZNF385B, ZNF385D-AS2, ZNF395, ZNF423, ZNF425, ZNF438, ZNF443, ZNF444, ZNF454, ZNF460, ZNF460-AS1, ZNF462, ZNF467, ZNF473CR, ZNF480,
ZNF487, ZNF496, ZNF511, ZNF511-PRAP1, ZNF512B, ZNF513, ZNF514, ZNF516, ZNF516-DT, ZNF518B, ZNF521, ZNF528-AS1, ZNF529, ZNF536, ZNF540, ZNF550, ZNF554, ZNF555, ZNF57, ZNF571-AS1, ZNF573, ZNF580, ZNF581, ZNF583, ZNF586,
ZNF589, ZNF599, ZNF603P, ZNF618, ZNF638, ZNF641, ZNF652, ZNF653, ZNF664, ZNF667, ZNF668, ZNF682, ZNF687, ZNF687-AS1, ZNF688, ZNF697, ZNF706, ZNF730, ZNF736, ZNF750, ZNF75D, ZNF775, ZNF782, ZNF793-AS1, ZNF804A,
ZNF816, ZNF816-ZNF321P, ZNF821, ZNF836, ZNF839, ZNF843, ZNF865, ZNF878, ZNNT1, ZNRF1, ZNRF2, ZP2, ZP3, ZSCAN1, ZSCAN5C, ZSWIM4, ZSWIM5, ZSWIM7, ZWILCH, ZXDC, ZYG11B, ZYX
